Organism: Gallus gallus
Source: Gene Ontology annotations
Aspect: molecular function
Evidence codes: IBA biological aspect of ancestor; IEA electronic annotation; ISS sequence or structural similarity

Genes annotated directly (7):
- ACSL5 (acyl-CoA synthetase long-chain family member 5): enables, IEA; IBA
- ACSBG2 (acyl-CoA synthetase bubblegum family member 2): enables, IEA; ISS
- ACSL4 (acyl-CoA synthetase long chain family member 4): enables, IBA; IEA
- ACSL1 (acyl-CoA synthetase long-chain family member 1): enables, IEA; IBA
- ACSL6 (acyl-CoA synthetase long-chain family member 6): enables, IEA; IBA
- SLC27A4 (solute carrier family 27 member 4): enables, IEA
- SLC27A1 (solute carrier family 27 member 1): enables, IEA

GO term: arachidonate-CoA ligase activity
Catalysis of the reaction: arachidonate + ATP + CoA = AMP + arachidonoyl-CoA + diphosphate + H+.
Identifier: GO:0047676
Parent terms: is a long-chain fatty acid-CoA ligase activity
